lethal congenital contracture syndrome 5
Xenopus laevis, Alliance of Genome Resources disease annotations

A lethal congenital contracture syndrome characterized by decreased fetal movements, joint contractures, hypotonia, skeletal abnormalities with thin bones, and brain and retinal hemorrhages that has material basis in homozygous mutation in the DNM2 gene on chromosome 19p13.

Identifier: DOID:0061261
Synonyms: FETAL AKINESIA-CEREBRAL AND RETINAL HEMORRHAGE SYNDROME; LCCS5; lethal centronuclear myopathy, autosomal recessive
Parent terms: is a lethal congenital contracture syndrome
Evidence codes: IEA electronic annotation

Associated genes (2):
- dnm2.L (dynamin 2 L homeolog): implicated via orthology, IEA based on DNM2 (Hsa)
- dnm2.S (dynamin 2 S homeolog): implicated via orthology, IEA based on DNM2 (Hsa)
